Organism: Danio rerio
Source: Gene Ontology annotations
Aspect: biological process
Evidence codes: IBA biological aspect of ancestor; IEA electronic annotation

Genes annotated directly (2):
- rnf168 (ring finger protein 168): involved in, IEA
- polh (polymerase (DNA directed), eta): involved in, IBA; IEA

Further genes annotated to more specific terms (118):
- abraxas1 (abraxas 1, BRCA1 A complex subunit)
- atm (ATM serine/threonine kinase)
- atp5if1a (ATP synthase inhibitory factor subunit 1a)
- atp6v0e1 (ATPase H+ transporting V0 subunit e1)
- aurkb (aurora kinase B)
- babam1 (BRISC and BRCA1 A complex member 1)
- babam2 (BRISC and BRCA1 A complex member 2)
- badb (BCL2 associated agonist of cell death b)
- bhlhe22 (basic helix-loop-helix family, member e22)
- bmal1a (basic helix-loop-helix ARNT like 1a)
- bmal1b (basic helix-loop-helix ARNT like 1b)
- bmal2 (basic helix-loop-helix ARNT like 2)
- brat1 (BRCA1 associated ATM activator 1)
- cabp1a (calcium binding protein 1a)
- cabp2a (calcium binding protein 2a)
- cabp2b (calcium binding protein 2b)
- cabp4 (calcium binding protein 4)
- cabp5a (calcium binding protein 5a)
- casp9 (caspase 9, apoptosis-related cysteine peptidase)
- cdkn1a (cyclin dependent kinase inhibitor 1A)
- chd7 (chromodomain helicase DNA binding protein 7)
- clocka (clock circadian regulator a)
- clockb (clock circadian regulator b)
- cops9 (COP9 signalosome subunit 9)
- cpdp (CPD photolyase)
- cry1a (cryptochrome circadian regulator 1a)
- cry3a (cryptochrome circadian regulator 3a)
- cry3b (cryptochrome circadian regulator 3b)
- cul4a (cullin 4A)
- cyp20a1 (cytochrome P450 family 20 subfamily A member 1)
- dagla (diacylglycerol lipase, alpha)
- ddb2 (damage specific DNA binding protein 2)
- dtl (denticleless E3 ubiquitin protein ligase adapter)
- ercc5 (ERCC excision repair 5, endonuclease)
- ercc6 (ERCC excision repair 6, chromatin remodeling factor)
- eys (EGF-like photoreceptor maintenance factor)
- fbxl3l (F-box and leucine-rich repeat protein 3, like)
- gal (galanin and GMAP prepropeptide)
- gnat2 (G protein subunit alpha transducin 2)
- gnb5a (G protein subunit beta 5a)
- grk7a (G protein-coupled receptor kinase 7a)
- grm6b (glutamate metabotropic receptor 6b)
- hdc (histidine decarboxylase)
- ift88 (intraflagellar transport 88 homolog)
- il7r (interleukin 7 receptor)
- inip (ints3 and nabp interacting protein)
- ints3 (integrator complex subunit 3)
- ipo13b (importin 13b)
- lamc1 (laminin subunit gamma 1)
- lhx2b (LIM homeobox 2b)
- lsm7 (LSM7 homolog, U6 small nuclear RNA and mRNA degradation associated)
- mapk14a (mitogen-activated protein kinase 14a)
- mapk14b (mitogen-activated protein kinase 14b)
- mdm2 (MDM2 proto-oncogene)
- med11 (mediator complex subunit 11)
- mettl3 (methyltransferase like 3)
- mrnip (MRN complex interacting protein)
- mta1 (metastasis associated 1)
- nabp1a (nucleic acid binding protein 1a)
- nabp2 (nucleic acid binding protein 2)
- npas2 (neuronal PAS domain protein 2)
- opn1lw1 (opsin 1 (cone pigments), long-wave-sensitive, 1)
- opn1lw2 (opsin 1 (cone pigments), long-wave-sensitive, 2)
- opn1mw1 (opsin 1 (cone pigments), medium-wave-sensitive, 1)
- opn1mw2 (opsin 1 (cone pigments), medium-wave-sensitive, 2)
- opn1mw3 (opsin 1 (cone pigments), medium-wave-sensitive, 3)
- opn1mw4 (opsin 1 (cone pigments), medium-wave-sensitive, 4)
- opn1sw2 (opsin 1 (cone pigments), short-wave-sensitive 2)
- opn4.1 (opsin 4.1)
- opn4a (opsin 4a (melanopsin))
- opn7a (opsin 7, group member a)
- opn7b (opsin 7, group member b)
- opn7d (opsin 7, group member d)
- panx1b (pannexin 1b)
- pcare1 (photoreceptor cilium actin regulator 1)
- pcdh15b (protocadherin-related 15b)
- per1a (period circadian clock 1a)
- per1b (period circadian clock 1b)
- per2 (period circadian clock 2)
- per3 (period circadian clock 3)
- perp (p53 apoptosis effector related to pmp22)
- poc1b (POC1 centriolar protein B)
- poc5 (POC5 centriolar protein homolog (Chlamydomonas))
- pold3 (polymerase (DNA-directed), delta 3, accessory subunit)
- primpol (primase and polymerase (DNA-directed))
- prok2 (prokineticin 2)
- psen1 (presenilin 1)
- rad9a (RAD9 checkpoint clamp component A)
- rcvrn3 (recoverin 3)
- rhno1 (RAD9-HUS1-RAD1 interacting nuclear orphan 1)
- rho (rhodopsin)
- rhol (rhodopsin, like)
- rnf8 (ring finger protein 8, E3 ubiquitin protein ligase)
- sf3b4 (splicing factor 3b, subunit 4)
- shank3b (SH3 and multiple ankyrin repeat domains 3b)
- si:ch1073-390k14.1 (si:ch1073-390k14.1)
- si:ch73-167i17.6 (si:ch73-167i17.6)
- si:dkey-74k8.3 (si:dkey-74k8.3)
- slc16a2 (solute carrier family 16 member 2)
- sox2 (SRY-box transcription factor 2)
- stra6l (STRA6-like)
- synj1 (synaptojanin 1)
- tefa (TEF transcription factor, PAR bZIP family member a)
- tefb (TEF transcription factor, PAR bZIP family member b)
- ticrr (TopBP1-interacting, checkpoint, and replication regulator)
- tmem109 (transmembrane protein 109)
- tmtopsb (teleost multiple tissue opsin b)
- tp53 (tumor protein p53)
- trnt1 (tRNA nucleotidyl transferase, CCA-adding, 1)
- ush2a (Usher syndrome 2A (autosomal recessive, mild))
- uvssa (UV-stimulated scaffold protein A)
- vps18 (VPS18 core subunit of CORVET and HOPS complexes)
- wee1 (WEE1 G2 checkpoint kinase)
- wfs1a (Wolfram syndrome 1a (wolframin))
- wfs1b (Wolfram syndrome 1b (wolframin))
- xrcc4 (X-ray repair complementing 4)
- xrcc5 (X-ray repair complementing 5)
- xrcc6 (X-ray repair cross complementing 6)

GO term: response to radiation
Any process that results in a change in state or activity of a cell or an organism (in terms of movement, secretion, enzyme production, gene expression, etc.) as a result of an electromagnetic radiation stimulus. Electromagnetic radiation is a propagating wave in space with electric and magnetic components. These components oscillate at right angles to each other and to the direction of propagation.
Identifier: GO:0009314
Synonyms: response to electromagnetic radiation stimulus; response to radiation stimulus
Parent terms: is a response to abiotic stimulus
Child terms with annotated genes: response to light stimulus (96); response to ionizing radiation (25); cellular response to radiation (28)
